DEMECLOCYCLINE HYDROCHLORIDE
Homo sapiens, DSigDB

Evidence: approved drug, ChEMBL activity

Targets (5):
- EHMT2 (euchromatic histone lysine methyltransferase 2): Potency 7943.3 nM
- POLB (DNA polymerase beta): Potency 8912.5 nM
- BAZ2B (bromodomain adjacent to zinc finger domain 2B): Potency 10000.0 nM
- POLK (DNA polymerase kappa): Potency 89125.1 nM
- KDM4A (lysine demethylase 4A): Potency 25118.9 nM
